Disease: coronary artery disease
Species: Xenopus tropicalis
Database: Alliance of Genome Resources disease annotations
Description: An artery disease that is characterized by plaque building up along the inner walls of the arteries of the heart resulting in a narrowing of the arteries and a reduced blood supply to the cardiac muscles.
Identifier: DOID:3393
Synonyms: coronary arteriosclerosis; Coronary Artery Diseases; CORONARY ARTERY DISORDER; Coronary Atherosclerosis; Ischemic Heart Disease; myocardial ischemia
Parent terms: is a artery disease; is a arteriosclerosis; is a Coronary Disease
Child terms with annotated genes: coronary artery vasospasm (2); coronary thrombosis (1); coronary stenosis (33); myocardial infarction (389); intermediate coronary syndrome (27)
Further genes annotated only to more specific terms: 303
Evidence codes: IEA electronic annotation

Associated genes (242):
- inmt: marker via orthology, IEA based on NNMT (Hsa)
- mhc1-uba7.2: implicated via orthology, IEA based on HFE (Hsa)
- gpx3: marker via orthology, IEA based on GPX3 (Hsa)
- lepr: implicated via orthology, IEA based on LEPR (Hsa)
- gsr: marker via orthology, IEA based on GSR (Hsa)
- tek (TEK receptor tyrosine kinase): marker via orthology, IEA based on TEK (Hsa)
- vegfa: marker via orthology, IEA based on VEGFA (Hsa)
- f7: marker via orthology, IEA based on F7 (Hsa)
- acp1: implicated via orthology, IEA based on ACP1 (Hsa)
- esr1: implicated via orthology, IEA based on ESR1 (Hsa)
- mhc1-uba1.2: implicated via orthology, IEA based on HFE (Hsa)
- mhc1-uba7.4: implicated via orthology, IEA based on HFE (Hsa)
- mhc1-uba13.2: implicated via orthology, IEA based on HFE (Hsa)
- cd40lg: marker via orthology, IEA based on CD40LG (Hsa), Cd40lg (Rno) | implicated via orthology, IEA based on CD40LG (Hsa)
- mhc1-uaa: implicated via orthology, IEA based on HFE (Hsa)
- LOC100491384: marker via orthology, IEA based on NNMT (Hsa)
- brinp3 (bone morphogenetic protein/retinoic acid inducible neural-specific 3): implicated via orthology, IEA based on BRINP3 (Hsa)
- lta: implicated via orthology, IEA based on LTA (Hsa)
- crp.1: marker via orthology, IEA based on CRP (Hsa)
- ercc5: marker via orthology, IEA based on ERCC5 (Hsa)
- LOC100491214: implicated via orthology, IEA based on MMP12 (Hsa); IEA based on MMP3 (Hsa)
- mett: marker via orthology, IEA based on NNMT (Hsa)
- cyba: implicated via orthology, IEA based on CYBA (Hsa)
- adipoq: marker via orthology, IEA based on ADIPOQ (Hsa) | implicated via orthology, IEA based on ADIPOQ (Hsa)
- clu: marker via orthology, IEA based on CLU (Hsa)
- mhc1-uba13.4: implicated via orthology, IEA based on HFE (Hsa)
- vtn: marker via orthology, IEA based on VTN (Hsa)
- mhc1-uba5: implicated via orthology, IEA based on HFE (Hsa)
- lipg: implicated via orthology, IEA based on LIPG (Hsa)
- xrcc3: implicated via orthology, IEA based on XRCC3 (Hsa)
- mhc1-uba16.3: implicated via orthology, IEA based on HFE (Hsa)
- hgf: marker via orthology, IEA based on HGF (Hsa)
- LOC100491049: marker via orthology, IEA based on NNMT (Hsa)
- fcgr1: implicated via orthology, IEA based on FCGR2A (Hsa)
- gstt1: implicated via orthology, IEA based on GSTT1 (Hsa)
- ccr2: implicated via orthology, IEA based on CCR2 (Hsa) | marker via orthology, IEA based on CCR1 (Hsa), Ccr5 (Rno)
- il1b: marker via orthology, IEA based on IL1B (Hsa)
- apoa1: marker via orthology, IEA based on APOA1 (Hsa)
- LOC100497639: marker via orthology, IEA based on NNMT (Hsa)
- LOC100492889: marker via orthology, IEA based on NNMT (Hsa)
- mhc1-uba7.5: implicated via orthology, IEA based on HFE (Hsa)
- XB5846576: marker via orthology, IEA based on NNMT (Hsa)
- LOC100485233: implicated via orthology, IEA based on BTNL2 (Hsa)
- pon2: implicated via orthology, IEA based on PON1 (Hsa); IEA based on PON2 (Hsa)
- LOC100497748: marker via orthology, IEA based on THBD (Hsa)
- fto (FTO alpha-ketoglutarate dependent dioxygenase): implicated via orthology, IEA based on FTO (Hsa)
- LOC116406858: implicated via orthology, IEA based on FCGR2A (Hsa); IEA based on FCGR3A (Hsa)
- nnmt (nicotinamide N-methyltransferase): marker via orthology, IEA based on NNMT (Hsa)
- tnf: implicated via orthology, IEA based on TNF (Hsa)
- pappa: marker via orthology, IEA based on PAPPA (Hsa)
- cd14: implicated via orthology, IEA based on CD14 (Hsa)
- XB5873751: marker via orthology, IEA based on NNMT (Hsa)
- LOC108645503: marker via orthology, IEA based on NNMT (Hsa)
- ece1: implicated via orthology, IEA based on ECE1 (Hsa)
- tnfrsf11b: marker via orthology, IEA based on TNFRSF11B (Hsa)
- apoe: implicated via orthology, IEA based on APOE (Hsa), Apoe (Rno); IEA based on APOE (Hsa)
- LOC100485824: marker via orthology, IEA based on NNMT (Hsa)
- LOC100497039: implicated via orthology, IEA based on BTNL2 (Hsa)
- XB5771954: marker via orthology, IEA based on NNMT (Hsa)
- tnfrsf1a: marker via orthology, IEA based on TNFRSF1A (Hsa)
- mhc1-uba16: implicated via orthology, IEA based on HFE (Hsa)
- il6: marker via orthology, IEA based on IL6 (Hsa)
- rbp4 (retinol binding protein 4): marker via orthology, IEA based on RBP4 (Hsa) | implicated via orthology, IEA based on RBP4 (Hsa)
- LOC100494525: implicated via orthology, IEA based on BTNL2 (Hsa)
- LOC101730739 (sterol O-acyltransferase 2): implicated via orthology, IEA based on SOAT2 (Hsa)
- plg: marker via orthology, IEA based on LPA (Hsa)
- gpx1: marker via orthology, IEA based on GPX1 (Hsa)
- ptpn1: implicated via orthology, IEA based on PTPN1 (Hsa)
- LOC100491890: marker via orthology, IEA based on NNMT (Hsa)
- hmgcr: implicated via orthology, IEA based on HMGCR (Hsa)
- mhc1-uba7.6: implicated via orthology, IEA based on HFE (Hsa)
- LOC100485680: marker via orthology, IEA based on NNMT (Hsa)
- LOC100492223: marker via orthology, IEA based on NNMT (Hsa)
- nampt: marker via orthology, IEA based on NAMPT (Hsa)
- LOC100496876: implicated via orthology, IEA based on BTNL2 (Hsa)
- ngf: marker via orthology, IEA based on NGF (Hsa)
- serpina1: marker via orthology, IEA based on SERPINA1 (Hsa)
- lpl: implicated via orthology, IEA based on LPL (Hsa)
- hmox1: implicated via orthology, IEA based on HMOX1 (Hsa)
- ptpn22: implicated via orthology, IEA based on PTPN22 (Hsa)
- hsd11b1: marker via orthology, IEA based on HSD11B1 (Hsa)
- LOC101731924: marker via orthology, IEA based on NNMT (Hsa)
- ngfr: marker via orthology, IEA based on NGFR (Hsa)
- gck (glucokinase (hexokinase 4)): implicated via orthology, IEA based on GCK (Hsa)
- apcs.2: marker via orthology, IEA based on CRP (Hsa)
- LOC100498318: marker via orthology, IEA based on CST3 (Hsa)
- sod1: marker via orthology, IEA based on SOD1 (Hsa)
- LOC100492062 (nicotinamide N-methyltransferase): marker via orthology, IEA based on NNMT (Hsa)
- edn1: implicated via orthology, IEA based on EDN1 (Hsa); IEA based on Edn1 (Rno) | marker via orthology, IEA based on EDN1 (Hsa)
- serpinf2: marker via orthology, IEA based on SERPINF2 (Hsa)
- LOC100494132 (Fc receptor-like protein 6): implicated via orthology, IEA based on FCGR2A (Hsa)
- LOC100497195: implicated via orthology, IEA based on BTNL2 (Hsa)
- serpine1: implicated via orthology, IEA based on SERPINE1 (Hsa)
- LOC105946938: marker via orthology, IEA based on IL1B (Hsa)
- crp.2: marker via orthology, IEA based on CRP (Hsa)
- pparg: marker via orthology, IEA based on PPARG (Hsa)
- LOC100485074: implicated via orthology, IEA based on BTNL2 (Hsa)
- LOC100491286: marker via orthology, IEA based on NNMT (Hsa)
- f3: marker via orthology, IEA based on F3 (Rno)
- mthfr (methylenetetrahydrofolate reductase (NAD(P)H)): implicated via orthology, IEA based on MTHFR (Hsa)
- clcn6 (chloride channel, voltage-sensitive 6): implicated via orthology, IEA based on CLCN6 (Hsa)
- azgp1 (provisional): implicated via orthology, IEA based on HFE (Hsa)
- cyp2r1: implicated via orthology, IEA based on CYP2R1 (Hsa)
- kalrn: implicated via orthology, IEA based on KALRN (Hsa)
- eng: marker via orthology, IEA based on ENG (Hsa)
- LOC100497944: marker via orthology, IEA based on NNMT (Hsa)
- dab2ip: implicated via orthology, IEA based on DAB2IP (Hsa)
- LOC101733573: implicated via orthology, IEA based on BTNL2 (Hsa)
- esr2: implicated via orthology, IEA based on ESR2 (Hsa)
- mhc1-uba4: implicated via orthology, IEA based on HFE (Hsa)
- agxt2: implicated via orthology, IEA based on AGXT2 (Hsa)
- mhc1-uba12: implicated via orthology, IEA based on HFE (Hsa)
- vegfb: marker via orthology, IEA based on VEGFA (Hsa)
- mhc1-uba16.2: implicated via orthology, IEA based on HFE (Hsa)
- mmp1: implicated via orthology, IEA based on MMP1 (Hsa)
- lrp8: implicated via orthology, IEA based on LRP8 (Hsa)
- gja4.2: implicated via orthology, IEA based on GJA4 (Hsa)
- LOC105945166: implicated via orthology, IEA based on BTNL2 (Hsa)
- XB990108: marker via orthology, IEA based on CST3 (Hsa)
- LOC116406860: implicated via orthology, IEA based on FCGR2A (Hsa); IEA based on FCGR3A (Hsa)
- XB5846730: marker via orthology, IEA based on NNMT (Hsa)
- LOC100497161: marker via orthology, IEA based on NNMT (Hsa)
- pnmtl: marker via orthology, IEA based on NNMT (Hsa)
- gstm1: implicated via orthology, IEA based on GSTM1 (Hsa)
- cubn: implicated via orthology, IEA based on CUBN (Hsa)
- LOC100494295: implicated via orthology, IEA based on BCHE (Hsa)
- map3k7: marker via orthology, IEA based on MAP3K7 (Hsa)
- pdgfd: implicated via orthology, IEA based on PDGFD (Hsa)
- ace: implicated via orthology, IEA based on ACE (Hsa)
- mhc1-uba14: implicated via orthology, IEA based on HFE (Hsa)
- fgf2: marker via orthology, IEA based on FGF2 (Hsa)
- LOC100494460: implicated via orthology, IEA based on FCGR2A (Hsa)
- gja4: implicated via orthology, IEA based on GJA4 (Hsa)
- LOC101733514: implicated via orthology, IEA based on BTNL2 (Hsa)
- LOC100485981: marker via orthology, IEA based on NNMT (Hsa)
- bche: implicated via orthology, IEA based on BCHE (Hsa)
- arhgap31: implicated via orthology, IEA based on ARHGAP31 (Hsa)
- wrn: implicated via orthology, IEA based on WRN (Hsa)
- hspd1: implicated via orthology, IEA based on HSPD1 (Hsa)
- ptprd: implicated via orthology, IEA based on PTPRD (Hsa)
- LOC100496871: marker via orthology, IEA based on NNMT (Hsa)
- kcnj8: implicated via orthology, IEA based on Kcnj8 (Mmu)
- apom: implicated via orthology, IEA based on APOM (Hsa)
- ercc2: implicated via orthology, IEA based on ERCC2 (Hsa)
- LOC101735031: marker via orthology, IEA based on NNMT (Hsa)
- parl: implicated via orthology, IEA based on PARL (Hsa)
- LOC100489735: implicated via orthology, IEA based on MMP3 (Hsa)
- tcf21: implicated via orthology, IEA based on TCF21 (Hsa)
- fcrla: implicated via orthology, IEA based on FCGR2A (Hsa)
- ldlr: implicated via orthology, IEA based on LDLR (Hsa)
- mlxipl: implicated via orthology, IEA based on MLXIPL (Hsa)
- mhc1-uca (major histocompatibility complex, class 1, UC alpha chain): implicated via orthology, IEA based on HFE (Hsa)
- apcs.3: marker via orthology, IEA based on CRP (Hsa)
- btnl8: implicated via orthology, IEA based on BTNL2 (Hsa)
- LOC101733847 (nicotinamide N-methyltransferase): marker via orthology, IEA based on NNMT (Hsa)
- LOC100496798: implicated via orthology, IEA based on BTNL2 (Hsa)
- sod3: implicated via orthology, IEA based on SOD3 (Hsa)
- kl: implicated via orthology, IEA based on KL (Hsa)
- LOC100491547: implicated via orthology, IEA based on MMP12 (Hsa)
- pecam1: implicated via orthology, IEA based on PECAM1 (Hsa)
- abca1: implicated via orthology, IEA based on ABCA1 (Hsa)
- cst8: marker via orthology, IEA based on CST3 (Hsa)
- il10: implicated via orthology, IEA based on IL10 (Hsa) | marker via orthology, IEA based on IL10 (Hsa)
- nos3: implicated via orthology, IEA based on NOS3 (Hsa)
- nppa: implicated via orthology, IEA based on NPPA (Hsa)
- slc2a4: marker via orthology, IEA based on SLC2A4 (Hsa)
- hes6: marker via orthology, IEA based on HES6 (Hsa)
- phactr1: implicated via orthology, IEA based on PHACTR1 (Hsa)
- mmp9.2 (matrix metallopeptidase 9 gene 2): marker via orthology, IEA based on Mmp9 (Rno) | implicated via orthology, IEA based on MMP9 (Hsa)
- xilr1: marker via orthology, IEA based on GP6 (Hsa)
- LOC100493051: marker via orthology, IEA based on NNMT (Hsa)
- btn2a1: implicated via orthology, IEA based on BTNL2 (Hsa)
- LOC101733623: implicated via orthology, IEA based on BTNL2 (Hsa)
- mhc1-uba2.2: implicated via orthology, IEA based on HFE (Hsa)
- ddah1: implicated via orthology, IEA based on DDAH1 (Hsa)
- LOC100495695: implicated via orthology, IEA based on BTNL2 (Hsa)
- LOC116408818: marker via orthology, IEA based on PTH (Hsa)
- nos2: marker via orthology, IEA based on NOS2 (Hsa) | implicated via orthology, IEA based on NOS2 (Hsa)
- LOC100491215: marker via orthology, IEA based on NNMT (Hsa)
- ephx2: implicated via orthology, IEA based on EPHX2 (Hsa)
- cdh5: marker via orthology, IEA based on CDH5 (Hsa)
- tp53: implicated via orthology, IEA based on TP53 (Hsa)
- hnf1a: implicated via orthology, IEA based on HNF1A (Hsa)
- hnrnpk (heterogeneous nuclear ribonucleoprotein K): implicated via orthology, IEA based on HNRNPK (Hsa)
- soat2: implicated via orthology, IEA based on SOAT2 (Hsa)
- lipc: implicated via orthology, IEA based on LIPC (Hsa)
- xrcc1: implicated via orthology, IEA based on XRCC1 (Hsa)
- kif6: implicated via orthology, IEA based on KIF6 (Hsa)
- lum: implicated via orthology, IEA based on LUM (Hsa)
- mylk: implicated via orthology, IEA based on MYLK (Hsa)
- mhc1-uba7.3: implicated via orthology, IEA based on HFE (Hsa)
- thbd: marker via orthology, IEA based on THBD (Hsa)
- fgb: implicated via orthology, IEA based on FGB (Hsa)
- LOC100495215: implicated via orthology, IEA based on BTNL2 (Hsa)
- f2 (coagulation factor II, thrombin): implicated via orthology, IEA based on F2 (Hsa)
- LOC100490728: implicated via orthology, IEA based on HFE (Hsa)
- lox: implicated via orthology, IEA based on Lox (Rno)
- fcrlb: implicated via orthology, IEA based on FCGR2A (Hsa)
- srebf2: marker via orthology, IEA based on SREBF2 (Hsa)
- XB5960289: implicated via orthology, IEA based on FCGR2A (Hsa)
- mhc1-uba15: implicated via orthology, IEA based on HFE (Hsa)
- apoa5: implicated via orthology, IEA based on APOA5 (Hsa)
- LOC108645664: marker via orthology, IEA based on NNMT (Hsa)
- fabp2: implicated via orthology, IEA based on FABP2 (Hsa)
- mr1l: implicated via orthology, IEA based on HFE (Hsa)
- pnpla3: implicated via orthology, IEA based on PNPLA3 (Hsa)
- acat2: implicated via orthology, IEA based on ACAT2 (Hsa)
- LOC116412074: marker via orthology, IEA based on NNMT (Hsa)
- pla2g7: implicated via orthology, IEA based on PLA2G7 (Hsa) | marker via orthology, IEA based on PLA2G7 (Hsa)
- ttn: marker via orthology, IEA based on TTN (Hsa)
- LOC100491548 (indolethylamine N-methyltransferase): marker via orthology, IEA based on NNMT (Hsa)
- LOC101731430: implicated via orthology, IEA based on BTNL2 (Hsa)
- XB5945007: marker via orthology, IEA based on NNMT (Hsa)
- nr3c1: implicated via orthology, IEA based on NR3C1 (Hsa)
- mhc1-uda: implicated via orthology, IEA based on HFE (Hsa)
- mhc1-uba6: implicated via orthology, IEA based on HFE (Hsa)
- XB5821669 (provisional ortholog of nicotinamide N-methyltransferase): marker via orthology, IEA based on NNMT (Hsa)
- itga2: implicated via orthology, IEA based on ITGA2 (Hsa)
- tnni3: marker via orthology, IEA based on TNNI3 (Hsa)
- vim: marker via orthology, IEA based on VIM (Hsa)
- LOC101733331: implicated via orthology, IEA based on BTNL2 (Hsa)
- cpe: implicated via orthology, IEA based on CPE (Hsa)
- vdr: implicated via orthology, IEA based on VDR (Hsa)
- LOC101731445: implicated via orthology, IEA based on BTNL2 (Hsa)
- srebf1: implicated via orthology, IEA based on SREBF1 (Hsa) | marker via orthology, IEA based on SREBF1 (Hsa)
- ahsg: implicated via orthology, IEA based on AHSG (Hsa)
- abcc6: implicated via orthology, IEA based on ABCC6 (Hsa)
- rora: marker via orthology, IEA based on RORA (Hsa)
- pnmt.2: marker via orthology, IEA based on NNMT (Hsa)
- ampd1 (adenosine monophosphate deaminase 1): implicated via orthology, IEA based on AMPD1 (Hsa)
- agtr1: implicated via orthology, IEA based on AGTR1 (Hsa)
- apob: implicated via orthology, IEA based on APOB (Hsa)
- LOC100497323 (nicotinamide N-methyltransferase): marker via orthology, IEA based on NNMT (Hsa)
- alox5ap: implicated via orthology, IEA based on ALOX5AP (Hsa)
- XB5814630: marker via orthology, IEA based on NNMT (Hsa)
- mhc1-uba13: implicated via orthology, IEA based on HFE (Hsa)
- ogg1: implicated via orthology, IEA based on OGG1 (Hsa)
- ppara: implicated via orthology, IEA based on PPARA (Hsa)
- XB5857568: marker via orthology, IEA based on APOA1 (Hsa)
- irs1: implicated via orthology, IEA based on IRS1 (Hsa)
- mhc1-uba13.3: implicated via orthology, IEA based on HFE (Hsa)
- cbs (cystathionine-beta-synthase): implicated via orthology, IEA based on CBS (Hsa)
